# PD218537

Organism: Homo sapiens
Source: Probes & Drugs

Targets (16):
- ALDH1A1 (aldehyde dehydrogenase 1 family member A1): biochemical pActivity 4.45
- ERVMER34-1 (endogenous retrovirus group MER34 member 1, envelope): biochemical pActivity 4.47
- FBXO3 (F-box protein 3): biochemical pActivity 4.9
- FFP: biochemical pActivity 4.6
- KDM4A (lysine demethylase 4A): biochemical pActivity 6.3
- KDM4C (lysine demethylase 4C): biochemical pActivity 6.2
- KDM4D (lysine demethylase 4D): biochemical pActivity 5.8
- KDM4E (lysine demethylase 4E): biochemical pActivity 6.05
- KDM6B (lysine demethylase 6B): biochemical pActivity 4.2
- KMT2A (lysine methyltransferase 2A): biochemical pActivity 4.55
- L3MBTL1 (L3MBTL histone methyl-lysine binding protein 1): biochemical pActivity 4.75
- MAPT (microtubule associated protein tau): biochemical pActivity 4.5
- MEN1 (menin 1): biochemical pActivity 4.55
- PIGA (phosphatidylinositol glycan anchor biosynthesis class A): biochemical pActivity 4.35
- TDP1 (tyrosyl-DNA phosphodiesterase 1): biochemical pActivity 4.9
- THRB (thyroid hormone receptor beta): biochemical pActivity 5.18
